Organism: Homo sapiens
Source: GenCC gene-disease validity submissions

Genes (1):
- CHKB (choline kinase beta): supportive (mitochondrial, Orphanet) PMID:26782016 PMID:27169979

Disease: proximal myopathy with focal depletion of mitochondria
Identifier: MONDO:0010923
